Organism: Homo sapiens
Source: Enrichr library Jensen DISEASES
Set type: genes associated with a disease
Resource: http://diseases.jensenlab.org/

Genes (16):
AQP1, MOG, ADIRF, C5orf47, DPYSL5, DDX41, AGFG1, TNFSF13B, CCNDBP1, KCNJ10, MBP, OPN3, FAM194C, IL17A, ZNF606, IFNB1

Gene list: Neuromyelitis optica
